gvhd
Homo sapiens, Harmonizome dataset GeneRIF Biological Term Annotations

Set type: biological term
Association: gene-biological term associations from literature-supported statements describing functions of genes
Measurement: association by literature curation

Genes (62):
IL7, TNFRSF1B, IL2RA, IL2, HLA-A, CCR5, ACKR1, IFNG, IL17A, KIR3DL1, TNFAIP3, FCGR2A, BTG1, IL10RB, IDO1, THBD, FAS, CTLA4, TNFSF14, TSC22D3, IL7R, MYO1G, HPSE, CD14, IL1B,
HAVCR2, CD44, HGF, CSF3, ANGPT2, HLA-G, MTHFR, CCL5, IL23R, FCGR1A, ST2, IL1RN, CLK1, TRB, MIF, FOXP3, TNF, BCL2A1, PDCD1, TNFSF10, GZMB, CD28, KLF2, HLA-DPB1, BDNF,
TNFSF13B, MADCAM1, ZFP36, IL10, AIF1, TGFB1, PUM3, NOD2, TLR4, ICOS, IFI27, TNFRSF1A
